Influence of laminopathies on Wnt signaling
Homo sapiens, Harmonizome dataset WikiPathways Pathways 2024

Link: https://www.wikipathways.org/pathways/WP4844.html
Set type: pathway
Association: protein-pathway associations from curated pathways
Measurement: association by literature curation

Genes (35):
TARBP2, AXIN1, EMD, LMNA, TCF7, CEBPB, HES5, CSNK1A1, LEF1, CTNNB1, PPARG, APC, TLE1, CCND1, CEBPA, ADIPOQ, HMGA2, FNTA, ICMT, CDK6, WNT10B, GSK3B, TCF7L2, RUNX2, SREBF1,
TOR1AIP1, CSNK1A1L, ZMPSTE24, HES1, DICER1, AGO2, TCF7L1, SPP1, CEBPD, SLC2A4
